Organism: Mus musculus (genes given as human orthologs)
Source: Harmonizome dataset Allen Brain Atlas Adult Mouse Brain Tissue Gene Expression Profiles
Set type: tissue
Association: gene-tissue associations by differential expression of gene across tissues
Measurement: gene expression by in situ hybridization

High expression (859):
ZNF667, TEX56P, MAK16, LOC728637, UPK3BL1, PPAN, TAB3, SLC28A3, SELENBP1, ZC3H12D, IL36R, KCTD11, SYCE1, NUP205, FANCD2OS, ERGIC2, AUNIP, IKZF2, TINAGL1, LOC101929469, RIIAD1, RBBP9, CCNB3, PDE1C, USP12,
APOBEC4, NPB, ABHD17A, RGS2, EBNA1BP2, PDPK1, LENG9, SH3GL3, MAN2B1, FYB2, SEC31B, ALDH3A1, DZIP1L, DOCK10, DCLRE1A, HNRNPH3, TSC2, CCDC9B, CDC14A, FBXL8, SNX18, SPG21, MB, ZMYM6, ZSWIM5,
FPGS, HUS1B, ALG10, KIF11, RGS20, SEMA4D, TAC3, ABCD1, NAA25, ZNF287, TECRL, TMC2, WDR11, NEMP2, CA13, SLC39A2, SEMA4B, ALOX15, CEP162, SYT6, PDYN, MSL3, METTL9, PCNP, CD22,
SLC11A1, HMBS, OSCP1, DOCK2, MSX2, PHKA1, PRAM1, DLX6, AHRR, C11orf52, SACK1B, THBS3, PHC1, EFCC1, OR10V1, TMPRSS7, MOB1A, GALR2, CNGA1, OSER1, CHRNA10, SGCG, SCN5A, XPA, MRE11,
RUBCN, GTF3A, NR2E1, GJB3, TMEM256, MS4A2, CLCF1, FGF2, KDELR1, ZNF668, MAGED1, KCNQ5, SETD1A, ZFP64, ZNF280C, ZNF773, LSM11, CHRNA2, BBS10, CHRNG, SNAI3, MEOX2, ZBTB25, MRGPRD, TSHB,
NRP1, ZFAT, GPR19, MED16, HTR7, CHD3, ZSCAN12, RAB31, CENPM, FFAR3, SLC40A1, TCAF1, CPB1, CCDC175, TRRAP, NTN4, MIEF2, TSSK2, ZMYM5, RPS6KA4, ARHGAP23, GTF3C1, ANTXRL, DUSP22, RAPGEF6,
ICAM1, RASSF1, GPKOW, ALK, PTBP3, NPHP1, AKAP3, DEPDC5, HSF2BP, ERBIN, ALX4, ZNF558, ITGA2B, SPATA19, FAM120C, KAT14, BPI, GDPD3, EXOSC6, POLK, KCNJ2, DNAJB8, SPATA16, RALBP1, CDK4,
CPNE3, POPDC3, CYP11A1, TRIP6, RC3H1, PLEKHA3, LRIF1, LONRF3, RBM27, ING4, PLXNC1, CD300C, PIANP, WFS1, DDX52, OR4C45, TINF2, ALKBH1, EZR, TRIM39, BAIAP2L2, C16orf78, RFC2, STK26, CCNA2,
TNFSF18, OXTR, CAPS2, OR4D5, BNIPL, SPTBN4, RPS3, ZFYVE21, TAMM41, SEC61A2, FUT2, KLHL29, ZNF592, ANKRD27, WNT3A, TMTC4, IPPK, SRSF7, BCL11B, ATP2B3, PTCHD3, MINDY4, LTA4H, EPHX2, KLHL7,
OR5A1, JMY, PTGES, TRIM59, SIM2, EDN2, MAP2, SMURF2, CLEC12A, CCDC14, TPRG1, BUB1B, GRHPR, RXFP2, GSTM3, TCF21, RNPEP, CEP170, MAJIN, HNRNPM, ZNF524, CEP89, ACTRT2, TEX46, POLD1,
RNF8, KIAA0040, MGA, RMDN1, CCNL1, EEIG1, CHKA, TMEM179, POLR3B, TXNRD3, DUSP11, PABPC4L, TDRD6, VN1R4, NEDD9, IGFALS, ZNF407, FANCL, PRSS27, CADM1, RSF1, AKAP1, SLC15A4, IL10, CSN3,
COL6A1, BPIFB4, HMGXB3, CEP68, PIERCE1, SOFU1, CRABP1, GCLC, CLCA2, NLRP9, ECEL1, CDH17, UBAC1, DYNLT1, ZNF655, ZNF704, REM2, RPS6KA2, CERS5, MGAM, RNASET2, ZNF250, E2F5, EBF2, MTRF1L,
CD163, CD209, POFUT1, OTOF, NPFF, SH3RF2, TIGD3, SLC30A5, GPRASP3, IRF8, TLL2, ARL5C, MLANA, OPN4, TMEM35A, RBM12, LINS1, ADAM17, GABRR2, CLK3, TRAF4, KLHL5, SNX31, TACR1, SLC45A2,
ITGAL, ACTG2, CD84, USF3, LSM10, ATXN7L2, CCDC17, SH2D5, ANKRD61, RAB22A, TICAM1, SPINDOC, SLMAP, CRY1, SLC35D3, UBTF, ABCC6, GNB4, GATB, MYO3B, TCP1, ADSS2, MPZL1, CNNM3, ZNRF4,
SPIDR, ZNF593, GPR83, GFI1, NT5C1B, ALG14, PLAUR, CATSPER3, MYO1A, CYB561D1, LIG4, ACTL6B, SORCS3, FGFRL1, SRD5A2, IL17F, RPS2, NUP160, RAB8A, MBD5, ATXN10, SAP18, GLYAT, FDX1, P2RY1,
CDC42EP3, RPGR, PLEKHA4, DTWD2, RIC8B, USP40, BLOC1S4, PDE3A, ZMYND10, GNAL, DCLRE1C, GCDH, FYB1, PWWP2B, VSIG10L, RGS9BP, OPN1LW, TRAT1, UGT3A1, MCMDC2, RASSF10, MRPL41, SESN3, HIRIP3, EIF3M,
WDR17, LZTS3, SGCZ, AFG1L, HRAS, GJB4, OCRL, MPHOSPH9, KDM6B, BPIFB6, HMGB4, DPY19L3, MAP2K1, FMO5, TENT2, UTP11, HDGFL3, MICAL3, SERPINE2, CPVL, ARAF, FGF9, SLFN5, PKP1, PRLHR,
DRD1, ADCY5, CIRSR, FOXS1, TAFA3, CES3, CALML5, PTPN23, ARHGEF9, CLK1, FCRL5, CTRL, GNG10, SBF2, FGFBP1, ZNF189, G3BP2, C11orf96, PDS5B, ARPC2, PCDH11X, POLD3, USF1, AQP2, NPL,
FKBP1A, TWNK, PLIN1, TXNDC5, PSIP1, CACNA2D3, VWC2L, ZBED5, TACC3, ZNF43, SPIN4, PDE10A, GADD45B, NHEJ1, NFATC2, FLJ22184, COL16A1, DYNLT2B, PPP1R2, MBIP, ADORA2A, SPTBN1, APOA1, DBR1, C8orf82,
POLR2H, THEM5, MORF4L2, GPR101, ITGA5, MAPKBP1, RTL1, CERS1, BCL7A, WDR33, POLE, MAN1A1, RFTN2, HNRNPDL, POLR1G, TOMM70, PEX12, PNMA8B, HTR1B, PRRC2C, ZNF804B, MARCHF3, FAAP20, OR8I2, KLHDC9,
MARVELD2, CHST1, CDK2, CD2BP2, GLT6D1, CPSF4, ASCL1, RAC2, MED20, IRS2, ACSF3, CPNE2, WDR37, MSLN, GABRG1, GPR17, RAB3IP, PLEKHH2, PAPOLB, SNTB1, XIRP2, PLCL2, NR2F2, CDO1, TAF15,
PDE11A, SLC28A1, AKR1C3, CERCAM, TMEM131L, DSG4, GADL1, INHA, VPS51, SF3B1, S1PR3, PRKAR2B, CRB1, CPNE5, CASP6, SCX, RIPOR2, BRIP1, CDC27, SLC25A53, OR10W1, SMAD9, ADISSP, STRN, SMNDC1,
MTA1, HOXB9, LAMC1, MIS18BP1, MOXD1, CDCA4, ATP8A1, N4BP2L1, TMED5, CENPH, GK2, HEXB, DNTTIP1, FAM110A, BRAF, KY, THOC2, DNAH5, TBPL2, SAP30BP, C16orf46, USP13, OBSCN, LIMK1, SMARCA1,
C1orf174, HP1BP3, ALX3, AZI2, POU3F4, IFT20, AFM, IL36A, NUPR2, ACER2, GTF2H3, HPCAL4, GRIK2, GSKIP, OPRK1, ZMPSTE24, UBP1, CAMSAP2, SEC22A, B4GALT4, GRM7, COX17, STXBP3, AREL1, ABCB7,
DRD2, LRATD1, ALDH3B1, BRWD3, SRSF1, SSR2, SP8, R3HDML, SYT10, DSTYK, TMEM167B, ATR, FBXL5, PUSL1, LYPD3, RGS9, OOEP, N4BP2, WDR45B, ZBTB12, BBS5, ATXN1, MYT1L, ELAPOR1, TRAIP,
ACTBL2, TMED1, MFGE8, SHKBP1, RASD2, APLN, RXRG, RAB23, GAD2, SPZ1, NCAPG, SMPD3, NINJ2, DICER1, RBL1, AP1AR, GNAI2, C19orf81, FGF17, SERTAD4, SLF2, MRGBP, TAGAP, AGER, NEDD8,
TSPO2, MEIS2, NHLRC3, GPR88, GIN1, GPC3, MIB2, CBX1, FAM221A, BEND7, RYR1, VPS4B, RBM17, MED14, PICK1, STK33, FAM171A1, OR52B4, FAM151B, DPF1, SLCO5A1, GPR156, TP63, MRPL1, SYNGR2,
PGRMC1, LRIT2, TXNDC16, PCDHGA8, TCAP, CA3, DTYMK, SERPINA9, SFT2D1, TET1, LRP6, CD300LB, F13B, TAF1A, CD53, TLL1, HIGD1C, CPSF3, CUTC, SFPQ, FCAMR, GPR6, ITGAM, CRH, RAP2B,
NTPCR, PGAP1, ANKRD11, SPOCK3, NFATC3, ZP2, KLK9, PARD3, QSOX2, GGCX, AEBP2, CDC5L, RCN1, FNBP4, TOMM20, SENP8, FAM110B, B9D1, TUT1, DIAPH1, MEFV, LHX6, RCCD1, ZNF516, ITGB1BP1,
PLA2G4F, PROM1, SNCAIP, F8, SENP7, ZNRF1, LENG1, RALGDS, VWDE, CHMP1B, MICOS13, TCF20, NUSAP1, CTCF, P2RY12, MRTFB, KRT71, AZGP1, INTS14, CHSY3, FNDC9, IL5RA, EPGN, TMEFF2, FTMT,
PKD1L1, TOP1, EFHC2, N4BP1, PTPN5, AP4E1, SH3PXD2A, TNFRSF14, ST18, TRIM6, TMC1, NSG2, MRTFA, NTS, ZNF488, GDNF, HSD17B6, PLD4, PLAC8, HSBP1, RBM28, RBM12B, PNMT, HOXC9, AP4M1,
EHD2, FAM76A, GET3, ZC3H11A, LOC100505767, SLC12A1, ASXL1, ERLIN1, SAA2-SAA4, ZC3H6, CEBPA, HNRNPAB, LRRC19, BPIFA1, ZNF511, IL1B, FAM53A, PDIA2, CHRNA9, EEF1B2, SLC2A9, IL7R, BTLA, H1-3, SYS1,
CST5, ASB7, PNOC, COPG2, IFT70A, XPO5, PIDD1, PHETA2, RHBDL1, MTHFD2L, CDK15, SRSF10, NTAN1, POU3F2, NPY2R, TREM2, LSM12, SFI1, CDC42EP4, CRYGD, SLC7A6, CASC3, CSF1, EPB41L4B, SYT5,
PCCA, CNPPD1, PPP1R21, ZNF217, GAD1, PRP4K, CACNB1, ZEB1, TMEM132C, SPIN1, PRKG1, LMLN, P3H3, SNX25, GLYR1, FLVCR2, MOSPD2, DAAM1, RPS6KA5, CHST4, ZSWIM6, L3MBTL1, BCL2L13, WNT2, SNRNP70,
DCAF13, ZNF512B, ZDHHC2, ARHGAP30, GTSF1, MTOR, PIAS2, ARHGAP4, TTC12

Low expression (677):
FOXO4, RHOC, CDYL2, OR1J1, HOXC4, HSPB6, INA, CHMP2B, RNF185, PRR23A, OR6B1, NMNAT1, CLYBL, TRAM2, FUNDC1, CASTOR1, SNTA1, RNF41, MAST4, ASB12, B3GNT7, IMPA2, TMCO1, ZFP69, ELOC,
SLC35F6, UCHL5, DNAAF2, IL11RA, SLAMF9, ZNF420, AGXT2, RHOJ, CYP39A1, MAP2K2, HIF1AN, B3GALT4, KCNU1, SPATA20, MCM9, TRAF3IP3, TADA2A, NLRP5, COL5A3, WFIKKN1, PIGC, FTH1, ABHD16B, PRSS38, LACC1,
ZBTB41, GRAP2, PSME3, NUP54, C18orf54, TBX10, NUDT5, SLC25A44, NKPD1, C1QTNF9B, PPM1B, SHISA2, PPM1L, KATNB1, JHY, MEX3A, RB1CC1, ALG1, COA4, MEI4, USP36, ZNF382, PADI1, PNLIPRP2, ZDHHC5,
RBIS, TEX261, LOC102723903, LPAR5, C1R, PKD2L1, NLRP2, GAS1, HECW1, TNK1, DRAM2, PRKAA2, MORN5, FBXO40, BMP5, BPIFA3, STAP2, FAM124B, ZC3H12A, PIK3AP1, CD34, RAD51C, PIP4P2, AIMP2, CSHL1,
TTBK1, IGSF21, NRN1, USP16, KANK2, CHEK2, CPTP, GEMIN4, GALNT9, MTCH2, TMEM219, ZNF697, HSD3B1, FMO4, RTP2, CDH12, FGF5, UAP1L1, NT5M, PLEKHO2, OTOG, TANC1, THAP1, RGSL1, MROH9,
FAM110D, MROH6, HPGD, LSMEM1, PRELP, REM1, NAA20, MYH3, SLC25A36, CLDN10, INTS8, ZC3HAV1L, LAPTM4A, TMEM150C, MIDEAS, GON4L, HAX1, CD19, SIGLEC9, UVSSA, GINS3, REX1BD, FBN1, POLR3G, VGLL4,
STOM, FAM174C, MRPL35, CWF19L2, ATL3, CNOT4, DBX1, ITGA7, CMTM7, MED22, IGF2R, OR13D1, IFNK, H2BC7, H1-0, TTLL12, GLMP, ZFYVE19, SHOX2, NFIB, OR3A3, IQUB, LTC4S, MRPL11, ENDOV,
IL2RB, PGC, SLC34A3, CEP192, FAM170B, TNFSF13B, NOP53, SNX5, PLA2G2D, BLZF1, TMEM267, NTNG2, CLDND1, GJA8, TNFSF4, C2orf76, ITGB6, PNPLA2, SACK1H, HYAL2, ST3GAL3, DRAM1, ZNF48, MAPK1IP1L, F9,
YIF1A, OAS3, PPM1G, NR4A2, NINL, ARHGEF37, VAMP5, MINDY3, RAB20, ZCCHC4, KRT7, ZNF446, HERPUD1, SLC27A5, REEP6, FAM170A, KCP, RIGI, PIN1, CD164L2, WFIKKN2, LYSET, ACRV1, MFSD6, ADRA2A,
LRRC14B, TMEM108, FSIP2, ASF1A, TPH1, CIB3, IKBKB, STK3, PLA2G2C, BTBD9, NPVF, USP51, OLFM1, MRPL43, BAZ2A, PRSS22, DVL3, AKAP14, DGKE, KDM8, ZRANB3, GOLPH3, YAE1, TAT, PRDX4,
CXXC5, ERCC6L, CDS2, LMNA, KLHDC2, C10orf88, DND1, EXO5, NUP43, UBXN2A, HEMK1, SLC26A2, TXNDC15, SLC35A3, TRMT9B, MAST1, CCNH, PCSK2, AIFM3, HNRNPF, WDFY2, CMTM2, FOSL1, PAICS, TM6SF1,
EIF2B4, B3GAT3, MRPL22, ZBP1, DDAH2, SLC51A, TMEM9B, SELENOT, LRIT1, AOX1, DDX59, IGFBP1, SZT2, SPMAP2L, VSTM4, FXYD1, PRDM5, ZNF780B, CYP4F8, DCK, ATP6V0A4, ZMYM1, PALB2, RFXANK, IQCK,
NECTIN1, TRMT44, ANKRD34A, GOLPH3L, CCDC28B, DCDC2, CDK16, CKMT2, SNRNP25, TXLNA, CCDC71L, ZDHHC18, MBD2, CEP20, INCENP, PCBD2, CBX8, KIF21B, ZNF473, MRPS28, KRT73, TFAP2B, TMEM232, VNN1, PLIN5,
DDX19A, IFIT2, FASTKD4, TBC1D7, DNAJC6, ZFAND4, LRRC57, KRT84, ST8SIA5, MRPL18, KANSL1L, CMC2, PEX11A, MTFP1, STMN3, PTGIS, TFRC, TMEM97, SRP54, CSNK2B, GLE1, PHEX, CRPPA, DCAF4, ATOSB,
PRSS56, STAT1, EMC4, LMAN2, VMO1, COQ6, BLM, NOXRED1, SEC23A, DNASE1L1, GALNT1, HFM1, FABP6, KCNJ3, KRT27, GZMH, C6orf15, SLC25A46, MRPL58, KLHL27, LRRC59, CNTN4, FAM228B, MCOLN2, CSTPP1,
SLC25A5, PRODH2, MRPS35, MEX3C, SLC25A22, TAPT1, GPR18, INO80D, TBC1D12, CAMK2G, MRPS34, ARL8A, APBB1, RSPO3, NT5DC3, CXCL16, CEP57, RABEP2, TMEM208, AQP11, HADH, UBXN1, ADORA2B, KRT12, CASQ1,
OTOR, TOLLIP, COX6B1, TP53INP2, SCN1B, NALF1, CSDC2, CCNE1, SP6, B3GNT4, KCNE2, ELOVL2, FZD9, ZUP1, MFSD12, GSC, USO1, TESK1, PRMT7, PRSS58, ESRP2, DNAJA1, RDH11, IFNGR1, FAHD1,
MYL12B, CKAP2L, PIR, TMEM140, PGBD1, DHX34, CCS, CABP2, ANKRD9, CSTF1, FAM234A, TIMM10B, ARHGAP9, LIFR, THUMPD2, RTN4R, SMAGP, TRIM8, HSD17B12, KLF15, RUSC2, ZMAT3, IGFN1, ADCY8, IDH3A,
MYF5, MBTD1, MMP20, TTC4, CCDC39, PCDHAC2, TRMT6, KDM2B, GAS2L3, KLC2, CYSLTR1, EPG5, NIPBL, ZNF384, SPATA2, AP3M1, TEX30, LAS1L, DDX3X, KPNA1, FBXO5, CCBE1, TM4SF4, RPP25, SLC60A2,
SMG5, TRAPPC2, MEF2B, SLC23A2, AKR1D1, FBRSL1, XTBD1, TRIM25, XKR7, APBA1, CLN3, PDP2, ARL4C, MDGA1, PDIA3, ADAMTS20, GREB1L, A1CF, DHX38, ALOX5, IFIT1, MRGPRX4, CENPN, TRIB3, ZNF367,
ISM1, RAB5IF, ERGIC1, FOXI2, UBE2C, ARMH4, RIN3, NOTO, PTAFR, PITRM1, PRX, SCAND1, MAFG, OR52L1, SDC4, PPIL1, GLIS3, GNPTAB, CBLC, KIAA1614, CAD, GASK1A, EFCAB7, TARM1, PEX11B,
PPM1A, EIF3G, PSMB7, CHPT1, JAGN1, SMTNL2, PDSS1, PEX10, NTF4, ELOVL3, PHYH, TEX12, SMC2, COIL, CDR2, SBDS, SRP68, HDGF, CLN8, TPT1, CRISP1, RNPS1, STRA6, DENND3, SLC24A4,
PGM2, TBCB, RNF144A, COG5, CLINT1, NAPRT, MYBPC1, FHOD3, SMIM24, METTL3, CKLF, ANKMY2, SMPD1, AADAC, TUBGCP4, PCDHA12, RNF222, RNF43, RAB2B, BCL2L12, TRMT112, ELL2, MARCO, RCSD1, FANCA,
HAO2, HPS6, MYOF, ANGPT2, WRAP53, SNX12, MRPL47, VMP1, SENP5, C11orf97, PIN4, TRIM7, ZFP42, CYYR1, RBM38, NSMCE4A, RP1, TYW1, ZBTB4, CSNK1G3, MIPOL1, IL17RA, BMAL1, UNC13D, KCNE4,
GAS6, PAK4, ARL1, RXYLT1, CCNJ, SLC5A6, RAB34, SH3GL2, RAB10, ACAA2, NCF1, PALM2AKAP2, ZIC2, EPB42, FBXO16, HELZ, MCM2, ZBTB48, COQ10A, RABL3, NOD2, TMEM60, CPXCR1, NEFH, SNX11,
TTLL5, USB1, WWOX, GLRX, FBLN1, CHERP, ROPN1L, PCYT1B, CACNG7, SNN, CFAP91, AKR7A2, TBX4, SNCB, NCKIPSD, TCEA3, TEX44, PGGT1B, YWHAH, DARS2, PAK1IP1, MLXIPL, PLA2G4B, PRSS36, UTP3,
SYT13, TMEM95, LKAAEAR1, NOX3, DIABLO, MATN3, TADA1, NAF1, ZMIZ1, CFAP74, NAALADL2, PIGB, TMEM128, NFYA, MSANTD1, KIAA0825, RAB28, MAPKAPK2, ADRM1, SCRN2, CPA3, OSR1, POLRMT, DIP2C, NFKBIE,
SLC27A3, SLC25A41

Gene list: Bed nuclei of the stria terminalis, anterior division, rhomboid nucleus
